THAP9 (THAP domain containing 9)
Homo sapiens, ChEA3 tissue library, lymphatic

Content: genes co-expressed with the factor in samples of this tissue

Co-expressed genes (300):
IQCH, ZNF596, MBLAC1, IFT70A, KIF27, ARHGEF38, RPSAP41, AC008132.13, NOS2P3, TPTEP1, ZNF22, RP11-252A24.2, KDM4A, ANKRD18A, RP11-1023L17.1, IFT70B, CASP8AP2, RP4-614O4.11, AC092835.2, RP11-15H20.8, ZNF718, AC093642.5, RP11-248C1.3, AC213203.1, ZNF550,
CSPG4P10, ZNF605, ANOS2P, SLC71A3P, CSNK1G1, RP11-27I1.4, NSUN6, ZDHHC4, ZNF518A, CERS6, PRIM2, AC018804.6, RP11-346J10.2, ABHD11, MISFA, RPL7P42, WASHC2EP, BMS1, MRPS31P4, UBE2Q2P1, WASHC2FP, NKAPP1, WEE2, IDSP1, CFAP70,
SALL2, CTD-2116N17.1, PRPF18, RP1-37E16.12, CTD-2547E10.6, AP000304.12, RP11-467J12.4, TBC1D26, BRD3OS, ZNF839, CDIPTOSP, RP11-453E17.3, ZNF512, MIPEPP3, RP11-206L10.8, PGBD4P3, TDH, FAM238A, OR7E126P, PARGP1, TEX21P, RP11-106M3.2, AC130709.1, GNRHR, ZNF629,
TRMT44, ZNF286B, HCG22, RP11-885B4.2, NBPF5P, OBI1, SAPCD1, THTPA, RP11-475I24.9, LINC00680, TUBA1B, CCDC179, RP11-141C7.5, ZFTA, ERCC4, TTC36, CCNF, ALG1L2, RP11-303G3.6, AC006116.20, PGAM2, ENPP7P1, RP3-465N24.5, STPG4, TRIM26BP,
CTD-2313N18.7, PARG, RP11-508N22.9, AC007228.8, RP11-145E5.5, BMS1P2, RP11-204M4.2, LIAT1, BMS1P7, STARD5, GUSBP1, RP11-643G16.4, RP11-111F5.5, BBOF1, FADD, RP11-123K3.4, LRRC77P, RIOX1, AC068279.3, ZNF761, DUSP19, RPL23AP53, RP1-172N19.1, SSUH2, ZKSCAN2,
UBE2Q2P2, ZNF345, ZFP90, RP11-6B6.3, CHRNB2, ERICH6, HSPA14, SUGT1, NBPF1, RP4-533D7.3, ANTXRL, AL450992.6, SMURF2P1, RNASE11, RP11-504P24.3, RP1-274L7.4, ATXN7L3B, RP11-128B16.5, FUT4, AC009120.3, RP11-6L6.2, HMGB3P20, AC005779.2, ADPRHL1, FIGNL2,
USP49, ODAD1, INCA1, BMS1P4, RP11-343C2.9, RP11-73B2.6, C1QTNF3-AMACR, VPS11, RP5-1065J22.4, PDXDC1, AC131097.4, CFAP99, SSPOP, ZBTB45P1, PPP1R2, CEP164P1, SGO1, RBM4B, DEFB109B, PFN1P4, PAGE2B, ARMH4, ZNF232, CSPG4P11, TUBA3E,
CCDC183, AC243587.1, HMGN2P5, SUGT1P1, BDNF, RP1-283E3.4, KIZ, RP11-402G3.5, DET1, PDZK1P1, FAM236A, C20orf204, SCN3A, NR2E3, BMS1P3, RP11-192I24.1, TSSK1B, HSFY2, RP1-302G2.5, GS1-259H13.13, JRK, RP3-370M22.8, XX-CR54.1, TRPC5OS, MRPS31P5,
SHQ1, FAM182B, OR7E47P, RP11-69A21.2, RP11-98J23.2, RP11-551L14.8, NEURL4, RP11-392E22.5, MATN1, SPDYE18, BCORP1, RP5-937E21.8, RP11-43F13.1, LA16C-306E5.2, RP11-343C2.7, CH17-478G19.2, ERLEC1P1, WASHC2A, CTB-161M19.2, OFD1P6Y, RP11-795F19.5, MDP1, AC010980.2, SLC25A24P1, WDR89,
AKAP17BP, CACNB2, SMIM2, ZNF137P, TRGV1, ANKRD18CP, GS1-124K5.8, LMO7, AC096579.13, TRGV2, GAPDHS, TIMM23B, RP3-461F17.3, ACYP2, HMGN2P28, H2BC1, ESRRAP2, DCP1A, CCL27, PFN1P8, DEFB109D, AC090958.5, FGF11, CTD-2666L21.1, CD99P1,
RP11-505K9.4, CLSPN, ANKRD20A5P, RP3-511B24.5, RP11-262H14.11, PAIP2, SLC25A51, ZNF154, SUZ12P1, RP11-89K11.1, CT62, ENPP7P2, MS4A15, CHMP4A, TMEM265, CTNNBIP1, ANKRD62P1, RP11-141C7.2, STX6, RP11-15B24.3, RP11-113D6.10, RFX4, ATE1OSP, AC007875.2, SMIM8,
LINC00674, CCDC150P1, ODF2, RXYLT1, ZNF337, RP11-402G3.3, PSPC1P1, RNF32, RP11-451G4.2, RNY4P13, POLR1HASP, HERC2P4, SPNS1, RP11-645C24.4, RP11-33B1.1, PPP1R2B, CHFR, WRN, STRIP1, ADAM6, NUPR2, LRRC37A6P, RP11-611O2.3, RP13-726E6.2, RASA4DP
